Organism: Schizosaccharomyces pombe
Source: PomBase single-locus phenotype annotations

Genes whose perturbation gives this phenotype (8):
- clr3 (class 2 histone deacetylase Clr3): clr3delta (deletion, Other) PMID:23771057
- clr4 (histone lysine H3-K9 methyltransferase (Suv39) Clr4): clr4delta (deletion, Chromatin immunoprecipitation experiment) PMID:22895252
- dcr1 (dicer): dcr1delta (deletion, Chromatin immunoprecipitation experiment) PMID:16797182; dcr1delta (deletion, Chromatin immunoprecipitation experiment) PMID:22895252
- dsh1 (protein dsh1): dsh1delta (deletion, Chromatin immunoprecipitation experiment) PMID:22895252
- epe1 (Jmjc domain-containing protein Epe1): epe1delta (deletion, Chromatin immunoprecipitation experiment) PMID:30573453
- rik1 (CLRC ubiquitin ligase complex WD repeat protein Rik1): rik1delta (deletion, Co-immunoprecipitation experiment) PMID:11780129
- sfh1 (RSC complex subunit Sfh1): sfh1-13 (amino_acid_mutation, Not assayed or wild type, Chromatin immunoprecipitation experiment) PMID:30155942
- swi6 (heterochromatin (HP1) family chromodomain protein Swi6): swi6delta (deletion, Co-immunoprecipitation experiment) PMID:11780129

Phenotype: decreased protein localization to centromere outer repeat
A cell phenotype observed in the vegetative growth phase of the life cycle in which the localization of a protein to the centromere outer repeat regions of a chromosome is decreased.
Identifier: FYPO:0002842
Synonyms: decreased protein localisation to centromere outer repeat; decreased protein localisation to centromeric outer repeat region; decreased protein localization to centromere outer repeat during vegetative growth; decreased protein localization to chromosome, centric outer repeat region; decreased protein localization to chromosome, centromeric outer repeat region; reduced protein localization to centromere outer repeat
Parent terms: is a abnormal protein localization to centromere during vegetative growth; is a decreased protein localization to chromosome during vegetative growth
